PORPHYRIA
Homo sapiens, Enrichr library Jensen DISEASES Curated 2025

Set type: genes associated with a disease
Resource: http://diseases.jensenlab.org/

Genes (9):
ALAD, ALAS2, CPOX, FECH, HFE, HMBS, PPOX, UROD, UROS
